# positive regulation of ubiquitin-protein transferase activity

Organism: Gallus gallus
Source: Gene Ontology annotations
Aspect: biological process
Evidence codes: ISS sequence or structural similarity

Any process that activates, maintains or increases the rate of ubiquitin transferase activity.

Genes annotated directly (1):
- BMI1 (BMI1 proto-oncogene, polycomb ring finger): involved in, ISS

Identifier: GO:0051443
Synonyms: positive regulation of ubiquitin transferase activity; up-regulation of ubiquitin transferase activity; upregulation of ubiquitin transferase activity
Parent terms: is a positive regulation of protein ubiquitination; is a positive regulation of catalytic activity; is a regulation of ubiquitin-protein transferase activity
